Organism: Drosophila melanogaster
Source: Gene Ontology annotations
Aspect: molecular function
Evidence codes: IBA biological aspect of ancestor; IEA electronic annotation

Genes annotated directly (1):
- Aptx (aprataxin): enables, IEA; IBA

GO term: DNA 5'-adenosine monophosphate hydrolase activity
Catalysis of the reactions: a 5'-end adenosine-5'-diphospho-5'-2'-deoxyribonucleoside-DNA + H2O = a 5'-end 5'-phospho-2'-deoxyribonucleoside-DNA + AMP + 2 H+; and: a 5'-end adenosine-5'-diphospho-5'-ribonucleoside-2'-deoxyribonucleotide-DNA + H2O = a 5'-end 5'-phospho-ribonucleoside-2'-deoxyribonucleotide-DNA + AMP + 2 H+. Nucleophilic release of a covalently linked adenylate residue from a DNA strand, leaving a 5' phosphate terminus.
Identifier: GO:0033699
Synonyms: DNA 5'-adenylate hydrolase activity
Parent terms: is a pyrophosphatase activity
